Organism: Homo sapiens
Source: Enrichr library DisGeNET
Set type: genes associated with a disease
Resource: https://www.disgenet.org

Genes (49):
AAAS ACTA2 ALDH1A2 ANGPT2 APOE APP BRCA1 BRCC3 CARD14 CASP3 CBL CFDP1 CRABP1 DOCK9 DYM ELN FBXO25 FLG GUCY1A1 HGF IL10 IL1B JAZF1 KDR LRP1
MAGI2 MMD MMP3 MMS MTHFR MYRF NLN PLOD1 PTPN11 RNF213 RPTOR SBF2 SGCE SIX3 SMPDL3B SPTAN1 TCN2 TGFB1 TGIF1 THBD TIMP1 TIMP2 TIMP4 VEGFA

Set: Moyamoya Disease
